Pathway: Activin signaling pathway core components (ACT-C)
Species: Drosophila melanogaster
Database: FlyBase signaling pathways
Identifier: FBgg0001092
Parent terms: subgroup of Activin signaling pathway (ACT-SMAD2)

Members (8):
- myo (myoglianin)
- Med (Medea)
- Smox (Smad on X)
- Actbeta (Activin-beta)
- daw (dawdle)
- babo (baboon)
- wit (wishful thinking)
- put (punt)
